Organism: Sus scrofa
Source: miEAA, miRBase Seed family mature

microRNAs (1):
ssc-miR-1296-5p

microRNA set: UAGGGCC
